Organism: Homo sapiens
Source: Harmonizome dataset COMPARTMENTS Text-mining Protein Localization Evidence Scores 2025
Set type: cellular component
Association: protein-cellular component associations from automated text-mining of biomedical literature
Measurement: association by text-mining

Genes (100):
SERP2, CA8, PDCL, LSM4, FIGNL2, MYB, KDELR1, FIGNL1, RPL32, PFN4, PFN3, RAD51D, CCNB1IP1, EBF2, PFN1, EPHB2, AQP12A, CD200, ACER1, UBASH3B, ANKZF1, EBF4, AGRN, CNTROB, PAX7,
FIGN, BCKDHA, NR2F6, ACER2, HSD17B12, AQP6, MLEC, SMG7, SCAF1, DMD, TXNL4B, SPO11, BRMS1L, QPRT, SF3B2, ARHGDIA, PPP3R2, HFM1, CCL3L1, CMKLR2, IFT57, CHORDC1, OPN1LW, FA2H, MSH5,
MATK, EPN1, RPA3, STIL, PTCH2, SYCP2, EBF3, MSH4, PLK3, SRI, TXK, NFYC, GUSB, BCL2L13, AQP8, AQP9, UGP2, DNTT, PCDHA6, NMNAT1, EME1, RAD51B, PTCH1, GIPC1, MLH1,
ADCY10, RPS16, LGALS4, SLC39A1, NFYB, FANCM, AQP7, AKR1C3, NPR1, BCAN, SOS2, NFYA, CYP51A1, MSH3, RAB2A, HBS1L, TXNDC9, POLR2B, MUS81, AQP3, AQP5, TAC4, TOR1A, CFB, UBE2K

Set: Ectexine
The outer part of the exine, which stains positively with basic fuchsin in optical microscopy and has higher electron density in conventionally prepared TEM sections. (Gene Ontology, GO_0043669)
Link: http://amigo.geneontology.org/amigo/term/GO:0043669
